GO term: positive regulation of long-term synaptic potentiation
Species: Canis lupus familiaris
Database: Gene Ontology annotations
Description: Any process that activates or increases the frequency, rate or extent of long-term synaptic potentiation.
Identifier: GO:1900273
Synonyms: up regulation of long-term synaptic potentiation; up-regulation of long-term synaptic potentiation; upregulation of long-term synaptic potentiation
Parent terms: is a positive regulation of synaptic transmission; is a regulation of long-term synaptic potentiation
Regulates: positively regulates long-term synaptic potentiation
Aspect: biological process
Evidence codes: IEA electronic annotation

Genes annotated directly: involved in, IEA (5):
AKAP5, CHRNA7, EPHB2, LGMN, SHANK3
